NADH dehydrogenase (ubiquinone) activity
Drosophila melanogaster, Gene Ontology annotations

Catalysis of the reaction: NADH + ubiquinone + 5 H+(in) = NAD+ + ubiquinol + 4 H+(out).

Identifier: GO:0008137
Synonyms: ubiquinone reductase activity
Parent terms: is a NADH dehydrogenase activity; is a electron transfer activity; is a proton transmembrane transporter activity; is a oxidoreduction-driven active transmembrane transporter activity; is a oxidoreductase activity, acting on NAD(P)H, quinone or similar compound as acceptor; is a active monoatomic ion transmembrane transporter activity
Aspect: molecular function
Evidence codes: IBA biological aspect of ancestor; IDA direct assay; IEA electronic annotation; ISS sequence or structural similarity; NAS non-traceable author statement

Genes annotated directly (14):
- ND-20L (NADH dehydrogenase (ubiquinone) 20 kDa subunit-like): enables, IEA; ISS; IBA
- ND-49L (NADH dehydrogenase (ubiquinone) 49 kDa subunit-like): contributes to, IBA | enables, NAS PMID:31485716
- ND-30 (NADH dehydrogenase (ubiquinone) 30 kDa subunit): contributes to, ISS | enables, IEA; ISS
- ND-24 (NADH dehydrogenase (ubiquinone) 24 kDa subunit): contributes to, ISS | enables, IEA
- ND-75 (NADH dehydrogenase (ubiquinone) 75 kDa subunit): contributes to, ISS; IBA | enables, IEA
- ND-23 (NADH dehydrogenase (ubiquinone) 23 kDa subunit): contributes to, ISS | enables, IEA; ISS
- mt:ND3 (mitochondrial NADH-ubiquinone oxidoreductase chain 3): enables, IEA; IBA
- ND-51L2 (NADH dehydrogenase (ubiquinone) 51 kDa subunit-like 2): enables, NAS PMID:15693940
- ND-49 (NADH dehydrogenase (ubiquinone) 49 kDa subunit): contributes to, ISS; IBA | enables, NAS PMID:31485716
- ND-20 (NADH dehydrogenase (ubiquinone) 20 kDa subunit): enables, IEA; ISS; IBA
- mt:ND1 (mitochondrial NADH-ubiquinone oxidoreductase chain 1): enables, NAS PMID:31485716; IEA
- mt:ND2 (mitochondrial NADH-ubiquinone oxidoreductase chain 2): enables, IEA; IBA
- mt:ND4L (mitochondrial NADH-ubiquinone oxidoreductase chain 4L): enables, NAS PMID:31485716; IEA
- ND-24L (NADH dehydrogenase (ubiquinone) 24 kDa subunit-like): contributes to, ISS | enables, IEA

Genes annotated directly: enables, IEA (5):
- ND-51L1 (NADH dehydrogenase (ubiquinone) 51 kDa subunit-like 1)
- mt:ND6 (mitochondrial NADH-ubiquinone oxidoreductase chain 6)
- mt:ND4 (mitochondrial NADH-ubiquinone oxidoreductase chain 4)
- ND-51 (NADH dehydrogenase (ubiquinone) 51 kDa subunit)
- mt:ND5 (mitochondrial NADH-ubiquinone oxidoreductase chain 5)

Complexes and other annotated entities (1):
- Mitochondrial respiratory chain complex I: enables, IDA PMID:36952377
